Organism: Homo sapiens
Source: Enrichr library Rummagene signatures
Set type: gene sets mined from supplementary tables of open-access papers
Resource: https://rummagene.com/

Labelled up (36):
- MRGPRF (MAS related GPR family member F)
- JMY (junction mediating and regulatory protein, p53 cofactor)
- CCDC74A (coiled-coil domain containing 74A)
- NEFM (neurofilament medium chain)
- GREB1L (GREB1 like retinoic acid receptor coactivator)
- TNXA (tenascin XA (pseudogene))
- MX2 (MX dynamin like GTPase 2)
- ISOC1 (isochorismatase domain containing 1)
- ADAMTS19 (ADAM metallopeptidase with thrombospondin type 1 motif 19)
- AR (androgen receptor)
- CCDC74B (coiled-coil domain containing 74B)
- TMEM120B (transmembrane protein 120B)
- ADAMTS9 (ADAM metallopeptidase with thrombospondin type 1 motif 9)
- GUCY1A2 (guanylate cyclase 1 soluble subunit alpha 2)
- TNXB (tenascin XB)
- MX1 (MX dynamin like GTPase 1)
- CDH4 (cadherin 4)
- CXCL12 (C-X-C motif chemokine ligand 12)
- TFRC (transferrin receptor)
- GUCY1B1 (guanylate cyclase 1 soluble subunit beta 1)
- IFITM1 (interferon induced transmembrane protein 1)
- AFAP1L2 (actin filament associated protein 1 like 2)
- ASCC3 (activating signal cointegrator 1 complex subunit 3)
- BMERB1 (bMERB domain containing 1)
- BMP2 (bone morphogenetic protein 2)
- HOXD10 (homeobox D10)
- IL17RB (interleukin 17 receptor B)
- AFF3 (ALF transcription elongation factor 3)
- SNCAIP (synuclein alpha interacting protein)
- FMN1 (formin 1)
- OSBPL3 (oxysterol binding protein like 3)
- INPP4B (inositol polyphosphate-4-phosphatase type II B)
- ZNF704 (zinc finger protein 704)
- LONRF2 (LON peptidase N-terminal domain and ring finger 2)
- IFITM3 (interferon induced transmembrane protein 3)
- PAPSS2 (3'-phosphoadenosine 5'-phosphosulfate synthase 2)

Gene list: PMC7299312-pgen.1008601.s013.xlsx-Endo IV UP All treatments-Unnamed 1
Study: PMC7299312
